Organism: Mus musculus
Source: Enrichr library MGI Mammalian Phenotype 2017
Set type: genes associated with a phenotype

Genes (67):
- Acvrl1 (activin A receptor, type II-like 1)
- Dyrk1a (dual-specificity tyrosine phosphorylation regulated kinase 1a)
- Sufu (SUFU negative regulator of hedgehog signaling)
- Prickle1 (prickle planar cell polarity protein 1)
- Zic5 (zinc finger protein of the cerebellum 5)
- Cyb561 (cytochrome b-561)
- Pex2 (peroxisomal biogenesis factor 2)
- Aspm (abnormal spindle microtubule assembly)
- Otx2 (orthodenticle homeobox 2)
- Ttn (titin)
- Cask (calcium/calmodulin dependent serine protein kinase)
- Ssbp3 (single-stranded DNA binding protein 3)
- Dctn5 (dynactin 5)
- Mthfd1l (methylenetetrahydrofolate dehydrogenase (NADP+ dependent) 1-like)
- Pah (phenylalanine hydroxylase)
- Atr (ataxia telangiectasia and Rad3 related)
- Mcph1 (microcephaly, primary autosomal recessive 1)
- Map3k3 (mitogen-activated protein kinase kinase kinase 3)
- Frs2 (fibroblast growth factor receptor substrate 2)
- Ptprj (protein tyrosine phosphatase receptor type J)
- Smurf2 (SMAD specific E3 ubiquitin protein ligase 2)
- Cep63 (centrosomal protein 63)
- Dkk1 (dickkopf WNT signaling pathway inhibitor 1)
- Gli2 (GLI-Kruppel family member GLI2)
- Satb2 (special AT-rich sequence binding protein 2)
- Huwe1 (HECT, UBA and WWE domain containing 1)
- Shh (sonic hedgehog signaling molecule)
- Kif20b (kinesin family member 20B)
- Klf2 (Kruppel-like transcription factor 2 (lung))
- Chrd (chordin)
- Kif14 (kinesin family member 14)
- Sfn (stratifin)
- Pcnt (pericentrin (kendrin))
- Smoc1 (SPARC related modular calcium binding 1)
- Slc25a19 (solute carrier family 25 (mitochondrial thiamine pyrophosphate carrier), member 19)
- Clp1 (CLP1, cleavage and polyadenylation factor I subunit)
- Itgav (integrin alpha V)
- Wdr62 (WD repeat domain 62)
- Map3k7 (mitogen-activated protein kinase kinase kinase 7)
- Smad2 (SMAD family member 2)
- Eng (endoglin)
- Lmnb1 (lamin B1)
- Apaf1 (apoptotic peptidase activating factor 1)
- Mesp1 (mesoderm posterior 1)
- Pgap1 (post-GPI attachment to proteins 1)
- Prrx1 (paired related homeobox 1)
- Bnc2 (basonuclin zinc finger protein 2)
- Otulin (OTU deubiquitinase with linear linkage specificity)
- Lias (lipoic acid synthetase)
- Foxh1 (forkhead box H1)
- Zic2 (zinc finger protein of the cerebellum 2)
- Ctnnb1 (catenin beta 1)
- Pds5b (PDS5 cohesin associated factor B)
- Hesx1 (homeobox gene expressed in ES cells)
- Bcor (BCL6 interacting corepressor)
- Evc2 (EvC ciliary complex subunit 2)
- Med1 (mediator complex subunit 1)
- Smarca4 (SWI/SNF related, matrix associated, actin dependent regulator of chromatin, subfamily a, member 4)
- Eya1 (EYA transcriptional coactivator and phosphatase 1)
- Tcof1 (treacle ribosome biogenesis factor 1)
- Marcks (myristoylated alanine rich protein kinase C substrate)
- Ryk (receptor-like tyrosine kinase)
- Nipbl (NIPBL cohesin loading factor)
- Tmem67 (transmembrane protein 67)
- Tgif1 (TGFB-induced factor homeobox 1)
- Col2a1 (collagen, type II, alpha 1)
- Rps6ka6 (ribosomal protein S6 kinase A6)

Gene list: MP:0000433 microcephaly
